GO term: head involution
Species: Drosophila melanogaster
Database: Gene Ontology annotations
Description: Movement of the anterior ectoderm to the interior of the embryo.
Identifier: GO:0008258
Parent terms: is a embryonic morphogenesis; part of embryonic development via the syncytial blastoderm
Aspect: biological process
Evidence codes: IEA electronic annotation; IGI genetic interaction; IMP mutant phenotype; NAS non-traceable author statement

Genes annotated directly (37):
- Ack (Activated Cdc42 kinase): involved in, IGI with Ack-like PMID:18816840
- Ack-like (Activated Cdc42 kinase-like): involved in, IGI with Ack PMID:18816840
- barr (barren): involved in, IMP PMID:9927461
- Btk (Bruton tyrosine kinase): involved in, IMP PMID:9660965
- chrb (charybde): involved in, IMP PMID:16423342; IEA
- cv-c (crossveinless c): involved in, IMP PMID:15843408
- dib (disembodied): involved in, IMP PMID:10976044
- Dronc (Death regulator Nedd2-like caspase): involved in, IMP PMID:15572131
- ecd (ecdysoneless): involved in, IMP PMID:12958367
- EcR (Ecdysone receptor): involved in, IMP PMID:12958367
- emc (extra macrochaetae): involved in, IMP PMID:12471442
- ena (enabled): involved in, IMP PMID:17507404
- Hakai (hakai): involved in, IMP PMID:19682089
- hid (head involution defective): involved in, IMP PMID:1752422
- Mcr (Macroglobulin complement-related): involved in, IMP PMID:14668390
- Mtl (Mig-2-like): involved in, IMP PMID:15936337
- POSH (Plenty of SH3s): involved in, IMP PMID:20933214
- prg (piragua): involved in, IMP PMID:28011160
- pum (pumilio): involved in, IMP PMID:12015297
- put (punt): involved in, IMP PMID:17119021; IMP PMID:7697720
- pyd (polychaetoid): involved in, IMP PMID:21508316
- Rab30 (Rab30): involved in, IMP PMID:19427848
- Rac1 (Rac1): involved in, IMP PMID:15936337; IEA
- Rac2 (Rac2): involved in, IMP PMID:15936337; IEA
- rib (ribbon): involved in, IMP PMID:9286684
- sad (shadow): involved in, IMP PMID:12676319
- scyl (scylla): involved in, IMP PMID:16423342; IEA
- Sec61alpha (Sec61 alpha subunit): involved in, IMP PMID:14668390
- shd (shade): involved in, IMP PMID:12676319
- shg (shotgun): involved in, IMP PMID:12551951
- spo (spook): involved in, IMP PMID:12676319; IMP PMID:16949568
- stck (steamer duck): involved in, IMP PMID:15596544
- thr (three rows): involved in, IMP PMID:9927461
- tsh (teashirt): involved in, IMP PMID:15936749
- tup (tailup): involved in, NAS PMID:8625823
- yrt (yurt): involved in, IMP PMID:12070613
- zip (zipper): involved in, IMP PMID:9806782
